GO term: subthalamus development
Species: Sus scrofa
Database: Gene Ontology annotations
Description: The process whose specific outcome is the progression of the subthalamus over time, from its formation to the mature structure. The subthalamus is the anterior part of the diencephalon that lies between the thalamus, hypothalamus, and tegmentum of the mesencephalon, including subthalamic nucleus, zona incerta, the fields of Forel, and the nucleus of ansa lenticularis.
Identifier: GO:0021539
Parent terms: is a animal gross anatomical part developmental process; part of diencephalon development
Aspect: biological process
Evidence codes: IEA electronic annotation

Genes annotated directly (1):
- UQCRQ (ubiquinol-cytochrome c reductase complex III subunit VII): involved in, IEA
